# cytokinetic process

Organism: Aspergillus nidulans FGSC A4
Source: Gene Ontology annotations
Aspect: biological process
Evidence codes: IEA electronic annotation

A cellular process that is involved in cytokinesis (the division of the cytoplasm of a cell and its separation into two daughter cells).

Genes annotated directly (1):
- rhoC: involved in, IEA

Further genes annotated to more specific terms (24):
acnA, ANIA_00113, ANIA_02447, ANIA_03445, ANIA_04706, ANIA_04963, ANIA_05686, ANIA_06288, ANIA_06732, ANIA_07562, ANIA_07707, ANIA_08244, ANIA_08751, ANIA_08831, ANIA_09463, ANIA_10442, ANIA_10635, ANIA_11104, chsA, chsC, kin1, pfy1, sepA, sepH

Identifier: GO:0032506
Parent terms: is a cell cycle process; part of cytokinesis
Child terms with annotated genes: assembly of actomyosin apparatus involved in cytokinesis (12); division septum site selection (2); cytokinesis, division site positioning (1); regulation of actomyosin contractile ring contraction (5); contractile ring contraction (4); cell septum assembly (8); mitotic cytokinetic process (14)
